Disease: neuroendocrine carcinoma
Species: Rattus norvegicus
Database: Rat Genome Database disease ontology annotations
Description: A carcinoma that derives from neuroendocrine cells.
Identifier: DOID:1800
Synonyms: neuroendocrine carcinomas
Parent terms: is a neuroendocrine tumor; is a carcinoma
Child terms with annotated genes: Merkel cell carcinoma (4); lung small cell carcinoma (90); vipoma (3); Medullary Carcinomas (6)
Evidence codes: ISO sequence orthology

Genes annotated directly (1):
- Eno2 (enolase 2): ISO PMID:15010880

Further genes annotated to more specific terms (101):
- Acvr1b (activin A receptor type 1B)
- Adcy1 (adenylate cyclase 1)
- Apoa1 (apolipoprotein A1)
- Apoc3 (apolipoprotein C3)
- Ascl1 (achaete-scute family bHLH transcription factor 1)
- Atm (ATM serine/threonine kinase)
- Atrx (ATRX, chromatin remodeler)
- Avp (arginine vasopressin)
- Axin2 (axin 2)
- B2m (beta-2 microglobulin)
- Bcl2 (BCL2, apoptosis regulator)
- Bclaf1 (BCL2-associated transcription factor 1)
- Ccnd1 (cyclin D1)
- Cd68 (Cd68 molecule)
- Cdkn1b (cyclin-dependent kinase inhibitor 1B)
- Cdyl (chromodomain Y-like)
- Chek2 (checkpoint kinase 2)
- Chrna3 (cholinergic receptor nicotinic alpha 3 subunit)
- Chrna5 (cholinergic receptor nicotinic alpha 5 subunit)
- Chrna9 (cholinergic receptor nicotinic alpha 9 subunit)
- Chrnb4 (cholinergic receptor nicotinic beta 4 subunit)
- Ckb (creatine kinase B)
- Cntnap2 (contactin associated protein 2)
- Col22a1 (collagen type XXII alpha 1 chain)
- Col4a2 (collagen type IV alpha 2 chain)
- Crebbp (CREB binding lysine acetyltransferase)
- Csf1r (colony stimulating factor 1 receptor)
- Csf3 (colony stimulating factor 3)
- Cyp24a1 (cytochrome P450, family 24, subfamily a, polypeptide 1)
- Dip2c (Dip2 acetate--CoA ligase C)
- Dnmt3b (DNA methyltransferase 3 beta)
- E2f1 (E2F transcription factor 1)
- Eef2 (eukaryotic translation elongation factor 2)
- Egfr (epidermal growth factor receptor)
- Elavl2 (ELAV like RNA binding protein 2)
- Ep300 (EP300 lysine acetyltransferase)
- Epha7 (Eph receptor A7)
- Esr2 (estrogen receptor 2)
- Fat1 (FAT atypical cadherin 1)
- Fgfr1 (Fibroblast growth factor receptor 1)
- Fgfr3 (fibroblast growth factor receptor 3)
- Foxa1 (forkhead box A1)
- Grik3 (glutamate ionotropic receptor kainate type subunit 3)
- Grm8 (glutamate metabotropic receptor 8)
- Grp (gastrin releasing peptide)
- Hbb-b1 (hemoglobin, beta adult major chain)
- Hpgd (15-hydroxyprostaglandin dehydrogenase)
- Hspa1a (heat shock protein family A (Hsp70) member 1A)
- Hspa1b (heat shock protein family A (Hsp70) member 1B)
- Id2 (inhibitor of DNA binding 2)
- Ifna1 (interferon, alpha 1)
- Insm1 (INSM transcriptional repressor 1)
- Itgb1 (integrin subunit beta 1)
- Kdm6a (lysine demethylase 6A)
- Khsrp (KH-type splicing regulatory protein)
- Kif21a (kinesin family member 21A)
- Kit (KIT proto-oncogene receptor tyrosine kinase)
- Kmt2a (lysine methyltransferase 2A)
- Kmt2d (lysine methyltransferase 2D)
- Lama3 (laminin subunit alpha 3)
- Lamb3 (laminin subunit beta 3)
- Lamc2 (laminin subunit gamma 2)
- Lyrm9 (LYR motif containing 9)
- Max (MYC associated transcriptional regulator X)
- Men1 (menin 1)
- Mthfr (methylenetetrahydrofolate reductase)
- Mtor (mechanistic target of rapamycin kinase)
- Myc (MYC proto-oncogene, bHLH transcription factor)
- Mycl (MYCL proto-oncogene, bHLH transcription factor)
- Ndrg1 (N-myc downstream regulated 1)
- Ntrk1 (neurotrophic receptor tyrosine kinase 1)
- Pbrm1 (polybromo 1)
- Pik3ca (phosphatidylinositol-4,5-bisphosphate 3-kinase, catalytic subunit alpha)
- Pik3r1 (phosphoinositide-3-kinase regulatory subunit 1)
- Plscr4 (phospholipid scramblase 4)
- Prlr (prolactin receptor)
- Pten (phosphatase and tensin homolog)
- Ptk2 (protein tyrosine kinase 2)
- Rad52 (RAD52 DNA repair protein)
- Rarb (retinoic acid receptor, beta)
- Rassf8 (Ras association domain family member 8)
- Rb1 (RB transcriptional corepressor 1)
- Ret (ret proto-oncogene)
- Rictor (RPTOR independent companion of MTOR, complex 2)
- Rims2 (regulating synaptic membrane exocytosis 2)
- Runx1t1 (RUNX1 partner transcriptional co-repressor 1)
- Satb2 (SATB homeobox 2)
- Skp2 (S-phase kinase associated protein 2)
- Slit2 (slit guidance ligand 2)
- Smarca4 (SWI/SNF related BAF chromatin remodeling complex subunit ATPase 4)
- Sox2 (SRY-box transcription factor 2)
- Spa17 (sperm autoantigenic protein 17)
- Sst (somatostatin)
- Tmem132d (transmembrane protein 132D)
- Tp53 (tumor protein p53)
- Tp73 (tumor protein p73)
- Trpa1 (transient receptor potential cation channel, subfamily A, member 1)
- Ttr (transthyretin)
- Ubxn11 (UBX domain protein 11)
- Xpo5 (exportin 5)
- Zdbf2 (zinc finger, DBF-type containing 2)
